Organism: Mus musculus
Source: TransmiR v3, literature

Repressed microRNAs (3):
- mmu-mir-27a: A20, ChIP, Luciferase reporter assay; PMID 28704388
- mmu-mir-24-1: A20, ChIP, Luciferase reporter assay; PMID 28704388
- mmu-mir-23a: A20, ChIP, Luciferase reporter assay; PMID 28704388

Transcription factor: Ebf1 (early B cell factor 1)
